# adult heart development

Organism: Homo sapiens
Source: Harmonizome dataset GO Biological Process Annotations 2023
Set type: biological process
Association: gene-biological process associations from curated gene annotations
Measurement: association by literature curation

The process whose specific outcome is the progression of the adult heart over time, from its formation to the mature structure. (Gene Ontology, GO_0007512)

Genes (9):
APELA, TCAP, BMP10, HAND2, NKX2-5, MYH6, MEF2D, SCUBE1, MYH7

Link: http://amigo.geneontology.org/amigo/term/GO_0007512
